# Tonic - clonic seizures

Organism: Homo sapiens
Source: Enrichr library DisGeNET
Set type: genes associated with a disease
Resource: https://www.disgenet.org

Genes (172):
ABAT, ABCB1, ABCC2, ABCC8, ACAT1, ACHE, ADGRV1, ADORA2A, ADRA1B, ADRA2B, AFG3L2, AGT, ALAD, ALDH5A1, ALDH7A1, ALPL, AP3D1, APEX1, APOE, ATP1A2, ATP6AP2, ATP7A, BCHE, BDNF, BUB1B,
CACNA1D, CAT, CCK, CDKL5, CERS1, CERT1, CHAT, CHD2, CHRM1, CHRNA3, CHRNA4, CHRNA5, CHRNA7, CHRNB4, CLN8, CLU, CNNM2, CNR1, CNTN2, CPA6, CRH, CSTB, CYP11A1, CYP2D6, DNM1,
DRD1, DRD2, DRD3, EFHC1, EPM2A, FAAH, FGF2, FOS, FOXG1, GABRA5, GABRB3, GABRG2, GAD2, GAMT, GCK, GHRL, GNB1, GNB3, GPHN, GPT2, GRIK1, GYS1, HCN1, HNRNPU, HTR1A,
HTR1B, IDH2, IFNB1, IL1B, IL6, IMPA1, INHA, INS, KCNA2, KCNJ11, KCNMA1, KCNQ2, KCNQ3, LEP, LETM1, LGI1, MANBA, MAPK10, MECP2, MIB1, MPDZ, MT-CO1, MT-CO2, MT-CO3, MT-CYB,
MT-ND1, MT-ND4, MT-ND5, MT-ND6, MT-TC, MT-TF, MT-TH, MT-TK, MT-TL1, MT-TQ, MT-TS1, MT-TS2, MT-TV, MT-TW, MT3, NGF, NGFR, NIPA1, NOS1, NOS2, NPY, NR1H2, NR4A3, NRP2, OPRK1,
OPRM1, OXT, PAM, PCDH19, PDX1, PDYN, PIGM, PLPPR1, PNKP, POLG, POMC, PRKCD, PSAP, PTGS2, PVALB, RBFOX1, REST, SCN1A, SCN1B, SCN2A, SCN8A, SCN9A, SIGMAR1, SIK1, SLC12A5,
SLC17A7, SLC1A1, SLC2A1, SLC30A1, SLC6A1, SLC6A2, SLC8A1, SLC8A3, SOD2, SST, SSTR2, ST3GAL5, STAT3, STX1B, STXBP1, SYN2, SYNJ1, TCF4, TRH, TSC1, TSC2, UBQLN1
